Organism: Caenorhabditis elegans
Source: WormEnrichr library Phenotypes WormBase 2018
Set type: genes associated with a phenotype

Genes (36):
- apc-1 (Anaphase-promoting complex subunit 1)
- bir-2 (Baculoviral IAP repeat-containing protein bir-2)
- C33D12.17 (ncRNA)
- C52E4.12 (Essential MCU regulator, mitochondrial)
- C52E4.7 (Histidine kinase)
- ceh-31 (Homeobox protein ceh-31)
- cki-1 (Cyclin-dependent kinase inhibitor 1)
- cye-1 (G1/S-specific cyclin-E)
- cyl-1 (Cyclin L homolog cyl-1)
- evl-18 (Cell division control protein 45 homolog)
- evl-19
- evl-20 (ADP-ribosylation factor-like protein 2)
- evl-21
- evl-3
- evl-9
- fbf-1 (Fem-3 mRNA-binding factor 1)
- fbf-2 (Fem-3 mRNA-binding factor 2)
- fem-1 (Sex-determining protein fem-1)
- fem-2 (Protein phosphatase fem-2)
- fem-3 (Sex-determination protein fem-3)
- fog-1 (RRM domain-containing protein)
- gcy-33 (Soluble guanylate cyclase gcy-33;guanylate cyclase)
- gld-1 (Female germline-specific tumor suppressor gld-1)
- let-2 (Collagen alpha-2(IV) chain)
- mrpl-9 (Large ribosomal subunit protein bL9m)
- pap-1 (Poly(A) polymerase)
- pno-1 (RNA-binding protein pno-1)
- rpn-10 (26S proteasome non-ATPase regulatory subunit 4)
- rrf-3 (RNA-directed RNA polymerase)
- set-22 (SET domain-containing protein)
- smc-4 (Structural maintenance of chromosomes protein 4)
- snf-10 (Transporter)
- spe-4 (Presenilin spe-4)
- spe-5 (V-type proton ATPase subunit B 2)
- ten-1 (EGF-like domain-containing protein;Teneurin-1;Tox-GHH domain-containing protein)
- ufd-2 (Ubiquitin conjugation factor E4 ufd-2)

Gene list: sperm absent WBPhenotype:0000290
